PMC3836776-pone.0079886.s002.xlsx-Down Genes 24 Vs 0-Gene Symbol
Homo sapiens, Enrichr library Rummagene signatures

Study: PMC3836776
Set type: gene sets mined from supplementary tables of open-access papers
Resource: https://rummagene.com/

Labelled down (742):
AAAS AAMP AASDHPPT AASS ABCD3 ABCE1 ABCF2 ABCF2-H2BK1 ABT1 ACTB ACTN1 ACTN4 ADI1 ADPRS ADRM1 ADSS2 AEN AFG3L2 AGGF1 AHCYL1 AK1 AKAP1 AKT1 AKT1S1 ALCAM
ALKBH6 ANAPC2 ANKRD13C ANLN AP1M1 AP1S1 AP2M1 AP3D1 AP3M1 AP5S1 APH1A APLP2 ARAF ARF5 ARFIP2 ARHGAP19 ARHGDIA ARID1A ARID4B ARL2BP ARL5A ARL6IP1 ARL6IP4 ARMC6 ARPC4
ASAP1 ASPM ATP5F1A ATP6V0B ATP6V0C ATP6V0D1 ATRX ATXN2 ATXN7L3B B3GNT2 BAG5 BAK1 BANF1 BAX BAZ1A BBLN BCCIP BCL7C BIN3 BIRC5 BLMH BMI1 BRCA1 BRD4 BRD9
BRI3BP BRMS1 BSDC1 BSG BTBD2 BTBD3 BUB3 BZW1 BZW2 CAB39 CADM1 CAMK2G CAP1 CAPNS1 CAPRIN1 CAPZA1 CASD1 CBX5 CCDC124 CCDC71 CCDC86 CCNI CCNL1 CCNL2 CCP110
CD151 CD81 CD99 CDC14B CDC14C CDC20 CDC23 CDC27 CDC37 CDC42BPA CDC5L CDCA8 CDK2AP2 CDK4 CDK6 CDK8 CELF2 CENPF CENPT CEP20 CERK CFL1 CHD7 CHMP6 CIAPIN1
CIRBP CIZ1 CKAP5 CLASP2 CLINT1 CLPTM1 CLSPN CLTB CLTC CLU CNDP2 CNOT3 CNPY2 COMMD3-BMI1 COPA COPB2 COPE COPG2 COPS7A CPNE3 CRK CROT CSDE1 CSE1L CSK
CSNK1E CST3 CTNNB1 CTPS1 CTSA CYP1B1 DARS2 DCTD DCXR DDX17 DDX3X DEK DEPDC7 DEXI DHFR DHFR2 DHX37 DHX9 DICER1 DIS3L DKC1 DLAT DLST DMAC1 DNAJB6
DRAP1 DSG2 DSP DUS3L DUSP3 DZIP3 E2F4 ECT2 EEF1A2 EI24 EIF3B EIF3M EIF4A2 EIF4G1 EIF4G2 EIF5 ELAVL1 EMP3 ENSA EPHX1 EPHX2 ERI3 EXOC5 EXOC6 FAHD1
FAR1 FASN FASTK FBXL15 FBXO3 FEM1A FEN1 FER FHL1 FLNA FMR1 FUBP1 FYTTD1 FZD6 G2E3 G3BP1 G3BP2 GALNT11 GANAB GAPVD1 GAR1 GCAT GDI1 GEN1 GET3
GFM2 GFUS GJC1 GLS GNA11 GNB2 GNG12 GPAA1 GPALPP1 GPS1 GPS2 GPX3 GRINA GSPT2 GTF3C1 GTSE1 GULP1 H1-0 H1-10 H2AC25 H2AZ2 HAUS6 HCCS HDAC8 HEXA
HIF1A HIGD2A HIGD2B HJURP HMGB1 HMMR HMOX1 HNRNPF HNRNPH2 HNRNPL HNRNPM HNRNPUL1 HOXB5 HOXD11 HOXD9 HRAS HS6ST2 HSP90B1 HSP90B2P HSPA5 HSPA9 HSPBP1 HSPH1 HYOU1 IGF2BP1
IKBKG IL10RB ILK IMP3 IMPDH1 IPO11 IPO13 IQGAP1 ITGB1 JAGN1 JMJD1C KBTBD7 KCTD3 KDELR1 KDM3B KIF11 KIF23 KIF2C KLC1 KLHDC10 KLHDC3 KLHL13 KLHL23 KLHL9 KMT5B
KNOP1 KRIT1 LAGE3 LAMP2 LAMTOR1 LANCL1 LARP1 LBR LGMN LMAN1 LOXL1 LRRC41 LSM10 LTV1 LUC7L2 LYN LYPLA1 MACROH2A2 MAEA MAGED1 MAGED2 MANBAL MANEA MANSC1 MAP1B
MAP1LC3B MAP1LC3B2 MAPK6 MAPRE2 MAT2A MATCAP2 MAZ MCL1 MCM6 MCM7 MCM8 MCRIP2 MCRS1 ME2 MED13 MED18 MEF2C MFN2 MFSD1 MGAT4B MICU1 MKI67 MLEC MLF2 MOB1A
MPDU1 MRPL12 MRPL2 MRPL20 MRPL38 MRPL4 MRPS16 MRPS27 MSH6 MTA2 MTG1 MTMR14 NAA10 NAA15 NAA40 NADK NAP1L2 NAP1L3 NAP1L4 NAPA NAPG NBN NCBP2 NCBP2L NCKAP1
NCOR1 NCSTN NDRG3 NDUFAF4 NDUFV3 NECAP1 NEK1 NKIRAS2 NKX2-5 NOC2L NOC3L NOP58 NPLOC4 NR2C2AP NRDC NSD1 NSMAF NSUN2 NT5DC2 NUBPL NUCKS1 NUDT22 NUP160 NUP50 NUP62
NUS1 OCRL OGG1 OPA3 OS9 OSBPL8 P3H4 PABPC1 PABPC3 PABPC4 PAPSS1 PAQR3 PARVA PATZ1 PBX1 PCBD1 PCBP2 PCGF5 PDCD6 PDCD6IP PDIA3 PDIA4 PDLIM5 PERP PES1
PEX11B PFN1 PGLS PHB2 PHF20L1 PHKG2 PHLDA2 PI4KB PICALM PIGT PIGY PIN1 PITHD1 PITX1 PJA1 PJA2 PKM PKN1 PLEKHB2 PLEKHG4 PLK1 PLPBP PLXNB2 PMPCA PNISR
PNPLA6 POLE3 POLR1F POLR2C POLR2E PPIA PPIF PPP1CB PPP1R12C PPP2R1A PPP4C PPP4R1 PPP4R3B PPP6R3 PRC1 PRKAR2A PRKCSH PRP4K PRPF19 PRPF31 PRPF4 PRR22 PRRC2A PRRC2C PRSS23
PSMA1 PSMB2 PSMC4 PSMD1 PSMD11 PSMD13 PSMD2 PSMD3 PSME3 PSMG4 PTCD3 PTDSS1 PTGES2 QTRT1 R3HCC1 RAB29 RAB5B RAB5C RAB5IF RAB7A RACGAP1 RAD23B RALGDS RALY RANBP3
RANBP6 RANGAP1 RASA1 RBFOX2 RBM14 RBM14-RBM4 RBM22 RBM27 RBM38 RBM42 RBM5 RBMX RCC1L RDX RFLNB RIC8A RIOK1 RNF145 RNF167 RNF220 RNF26 RNF6 RNGTT RNPS1 RPL7L1
RPS14 RPUSD3 RRP1 RTN4 RWDD4 S100A11 SAFB SAFB2 SALL2 SAMD1 SAMHD1 SCAMP3 SCYL1 SDHC SEC23A SEC23IP SEPHS2 SERP1 SERPINH1 SH3GLB2 SIGMAR1 SLC12A2 SLC16A1 SLC1A5 SLC25A24
SLC25A32 SLC25A4 SLC35A4 SLC35B1 SLC35B2 SLC35B4 SLC35C1 SLC38A7 SLC4A2 SLC6A8 SLMAP SMARCB1 SMARCE1 SMC2 SMIM12 SMTN SNRNP48 SNRPA SNRPB SNX17 SOX2 SP1 SPAG9 SPOP SPRYD4
SPTAN1 SPTLC1 SRI SRM SRPRA SRRM1 SRRM2 SRSF1 SRSF11 SRSF2 SRSF4 SRSF5 SRSF6 SSBP4 SSR1 STARD10 STARD7 STAT1 STIP1 STK25 STK3 STOM STT3B STX3 SUB1
SUCO SUMO3 SUPT4H1 SURF4 SYNCRIP SYNGR2 SZRD1 TACC3 TADA3 TAF9B TARS2 TBX1 TCEA1 TCEAL8 TCERG1 TCF4 TCTN1 TDG TEX10 TEX261 TFDP1 TFDP3 TGFB1 TGS1 THUMPD1
TIMM44 TIMP1 TM9SF2 TM9SF3 TMBIM6 TMED9 TMEM106B TMEM129 TMEM134 TMEM168 TMEM170A TMEM177 TMEM183A TMEM183BP TMEM41A TMEM68 TMEM9B TMPO TNPO2 TNPO3 TOE1 TOMM22 TOMM34 TOP1 TOP2A
TOR3A TPGS1 TPM3 TPRA1 TPTEP2-CSNK1E TRA2A TRAPPC1 TRAPPC8 TRIM28 TRMU TSPAN3 TSPYL1 TSPYL6 TST TTLL12 TUBB TUBGCP3 TUBGCP5 TULP3 TWF1 TXN2 TXNRD2 TYW3 UBA1 UBAP2L
UBE2A UBE2C UBE2L3 UBE2L5 UBE2S UBE4A UBLCP1 UQCRC1 USP10 USP14 USP46 USP8 UTP20 UTP25 VCAN VCP VKORC1L1 VPS45 WAC WAPL WASHC4 WDR33 WDR45B WDR46 WDR48
WDR73 WDR77 WIPI2 WSB1 WTAP XPO4 XXYLT1 YIF1B YIPF3 YIPF5 YWHAB YWHAE YWHAZ ZDHHC16 ZFC3H1 ZFR ZKSCAN1 ZMPSTE24 ZNF148 ZNF189 ZNF207 ZNF235 ZNF24 ZNF248 ZNF268
ZNF275 ZNF428 ZNF45 ZNF484 ZNF486 ZNF503 ZNF506 ZNF551 ZNF638 ZNF644 ZNF679 ZNF703 ZNF722 ZNF735 ZNF771 ZXDC ZYX
